# ALVESPIMYCIN

Organism: Homo sapiens
Source: Probes & Drugs

Targets (9):
- KDM4B (lysine demethylase 4B): biochemical pActivity 6.16
- KDM6B (lysine demethylase 6B): biochemical pActivity 6.4
- KDM5A (lysine demethylase 5A): biochemical pActivity 6.89
- HSP90AA1 (heat shock protein 90 alpha family class A member 1): inhibitor; biochemical pActivity 8.35
- HSP90AB1 (heat shock protein 90 alpha family class B member 1): inhibitor; biochemical pActivity 7.1; cellular pActivity 7.75; drug target
- HIF1A (hypoxia inducible factor 1 subunit alpha): cellular pActivity 7.24
- HSP90B1 (heat shock protein 90 beta family member 1): biochemical pActivity 7.19
- KDM4C (lysine demethylase 4C): biochemical pActivity 6.16
- EPAS1 (endothelial PAS domain protein 1): cellular pActivity 7.44
